# Smc5-Smc6 complex

Organism: Candidozyma auris
Source: Gene Ontology annotations
Aspect: cellular component
Evidence codes: IEA electronic annotation

A conserved complex that contains a heterodimer of SMC proteins (Smc5p and Smc6p, or homologs thereof) and several other proteins, and is involved in DNA repair and maintaining cell cycle arrest following DNA damage. In S. cerevisiae, this is an octameric complex called Mms21-Smc5-Smc6 complex, with at least five of its subunits conserved in fission yeast and humans.

Genes annotated directly (3):
- B9J08_004307: part of, IEA
- CJI97_004369: part of, IEA
- CJI97_004489: part of, IEA

Identifier: GO:0030915
Parent terms: is a SUMO ligase complex; part of condensed chromosome
